Organism: Xenopus tropicalis
Source: Gene Ontology annotations
Aspect: cellular component
Evidence codes: IBA biological aspect of ancestor; ISS sequence or structural similarity

Genes annotated directly (4):
- esyt3 (extended synaptotagmin protein 3): located in, ISS
- gramd1a (GRAM domain containing 1A): is active in, IBA
- gramd1b (GRAM domain containing 1B): is active in, IBA
- gramd1c (GRAM domain containing 1C): is active in, IBA

GO term: endoplasmic reticulum-plasma membrane contact site
A contact site between the endoplasmic reticulum membrane and the plasma membrane, structured by bridging complexes.
Identifier: GO:0140268
Synonyms: endoplasmic reticulum-plasma membrane contact junction; EPCS; ER-plasma membrane contact site; ER-PM contact site
Parent terms: is a organelle membrane contact site
